# 333 min post first-cleavage Ce

Organism: Caenorhabditis elegans
Source: WormBase development annotations

The time period encompassing the 333rd minute post first cleavage at 20 Centigrade with respect to Sulston's lineage tree.

Genes expressed at this stage: WBPaper00040986 (57):
pal-1 cnd-1 lin-39 cdc-5L pgp-3 lin-26 die-1 pha-4 lin-32 mab-5 F21D5.9 rbm-26 tps-2 nhr-25 ges-1 nhr-49 nhr-171 saeg-2 attf-4 sup-37 alr-1 glp-1 nhr-23 elt-6 swsn-7
nfyb-1 gadr-1 ttx-3 R144.3 unc-130 ceh-21 elt-1 ceh-16 C25D7.10 dhhc-10 nhr-69 dsl-1 moe-3 eor-1 nhr-68 rad-54.L2 cep-1 fkh-4 lsy-27 myrf-2 mnm-2 zip-8 egl-5 ceh-41 C50F7.5
ceh-43 sdz-28 madf-10 egl-27 ceh-6 tbx-8 ama-1

Identifier: WBls:0000444
Parent terms: is a occurrent; is a C. elegans life stage occurring during enclosing embryo; part of enclosing embryo Ce
